BCL6 (BCL6 transcription repressor)
Homo sapiens, ChEA3 tissue library, urinary

Content: genes co-expressed with the factor in samples of this tissue

Co-expressed genes (300):
FOSL2, ZNF217, OSBPL2, NPAS2, GBP2, IL1R1, HIVEP2, KLF3, ELF1, SLC8B1, NCOA3, STAT6, SASH1, B3GNT3, MAP3K8, RNF149, SNX33, SGPP2, SLC16A5, SERINC3, TACSTD2, LIPH, NFKBIZ, NFE2L2, NT5C2,
KLF5, MOB3C, ERMP1, AMPD3, TCP11L2, ETV6, SLC11A2, EFCAB14, PIK3IP1, ANGPTL2, CNKSR1, CHD2, IRF2, BHLHE41, MFSD6, KDM3A, GRHL3, TBC1D8, ERN1, PIK3C2B, SEMA4A, FAM110C, SEMA4B, SPRED2, AHR,
LY75, RAPH1, PRDM2, ZMYND8, EPAS1, AP1G2, SLC9A1, FA2H, ELK4, BICDL2, MAOA, ACSL5, STAT3, GLUL, N4BP1, MFSD2A, LRRFIP1, CD46, ESRP2, NIPAL3, PTPRH, FAM180A, FUCA1, CBLB, TMEM165,
ADGRF1, POF1B, ITSN2, ANO6, ZDHHC3, ARFGEF2, NIPAL1, ATP11B, DAPP1, ABCA1, SH3BP2, MBP, EDEM1, CAB39L, MYZAP, THRB, SERINC5, SYTL4, SMAD3, RALGAPB, TMBIM1, ATP2B4, LGALS8, VMP1, GRB7,
FBXO32, PFKFB3, PRELP, SLPI, CDH1, RALGAPA2, CARD6, ARHGAP40, AFF1, C1orf116, DENND2D, MARF1, VEGFA, HIF1A, TMEM87B, SLC9A8, MPZL2, EEIG1, PIGG, SSH1, CD55, TRAK1, CREB3L2, RP11-141C7.3, EHF,
CRISPLD2, HAS3, TBC1D20, C15orf62, IGHVII-78-1, CNST, RBL2, ATOSA, TGIF1, AGFG2, TC2N, PPL, BICRAL, MLPH, KIAA1217, DPT, SEC24B, GAB2, HS3ST1, HPGD, UBE2H, ELF3, SLC2A1, VSIG10, DGAT2,
FRRS1, RP11-488L18.4, LPCAT4, STAT5A, DOCK9, ATP8B1, NFAT5, KCNS2, MUC1, CDC50B, GSDMB, MANBA, HBP1, GABRE, LUM, ADIRF, ABHD2, GAREM1, SLC38A2, SLC44A1, ARHGAP27, SLC12A6, LYPD6B, ABLIM1, SLC9A2,
CNGA1, TTC39A, GPBP1L1, MTUS1, TUT7, AAK1, ANO9, ARHGAP32, MCCC1, NIPAL2, KLF7, KDM7A, RP11-314N13.10, BLCAP, PTPN6, EHBP1L1, SPIDR, RNF24, STAG3, ACSM6, PTGS1, UBE3B, PSCA, ZC3H12C, TRERF1,
NHSL3, NBEAL2, RNF128, ATG16L2, AKR1C1, GCLC, SLC4A11, RAB11FIP1P1, TRIM38, EIF4E2P1, CYP4F12, B4GALT4, TMEM45B, CHP1, ERBB3, TMEM51, HK2, PTK6, SCCPDH, UBA7, TMEM127, AKAP13, PTPRE, RAB11FIP1, SGPL1,
MAPK13, MAST4, MAP3K5, S100P, KCNK1, SPINT1, F11R, TXNIP, SCNN1A, FCHSD1, ERRFI1, STS, REL, MR1, YPEL5, CEACAM1, SUSD6, PPTC7, NBEAL1, CAPN5, KIAA0513, FRYL, C1RL, PRDM1, QSOX1,
ERO1A, MLLT6, KDM2A, SHFL, ZBTB38, SNX1, DCN, TET2, PLA2G4A, MMP19, NPTXR, S100A4, ATXN7, LOXL4, RAB15, CCNG2, SLC23A2, CNOT12, ZFP36L1, SRC, PIK3R1, VPS13D, MYCL, TSPAN14, RP11-391L3.5,
ABHD5, NFKBIA, RNF39, NPC1, A3GALT2, CD96, IGHV3-79, FBXO34, TAPBP, GCOM1, AC093162.5, EPS8, RHBDL2, GTPBP2, LDAF1, DTX4, PPARG, SLC38A1, PTGS2, ADH1B, SYTL3, FAM13A, TNK1, RPL7P25, STK38
